Disease: polycystic kidney disease 7
Species: Danio rerio
Database: Alliance of Genome Resources disease annotations
Description: A autosomal dominant polycystic kidney disease characterized by the development of small kidney cysts and renal interstitial fibrosis causing adult-onset progressive loss of kidney function leading to end-stage kidney disease after around 60 years of age that has material basis in heterozygous mutation in the ALG5 gene on chromosome 13q13.
Identifier: DOID:0060952
Synonyms: ALG5-RELATED DISORDER; PKD7
Parent terms: is a autosomal dominant polycystic kidney disease
Evidence codes: IEA electronic annotation

Associated genes (1):
- alg5 (ALG5 dolichyl-phosphate beta-glucosyltransferase): implicated via orthology, IEA based on ALG5 (Hsa)
